microRNA set: immunoglobulin mediated immune response
Species: Mus musculus
Database: miEAA, miRPathDB GO Biological process mature

microRNAs (6):
mmu-miR-148a-3p, mmu-miR-148b-3p, mmu-miR-152-3p, mmu-miR-1960, mmu-miR-378a-3p, mmu-miR-509-5p
